Relations of Homo sapiens ACTL6A in MSigDB transcription factor motif sets, through Pathway Commons

ACTL6A has its expression controlled by GFI1; LEF1; PCBP1; SP1.